# insulin-like growth factor receptor signaling pathway

Organism: Sus scrofa
Source: Gene Ontology annotations
Aspect: biological process
Evidence codes: IBA biological aspect of ancestor; IEA electronic annotation; ISS sequence or structural similarity

The series of molecular signals initiated by a ligand binding to an insulin-like growth factor receptor on the surface of a target cell, and ending with the regulation of a downstream cellular process, e.g. transcription.

Genes annotated directly (7):
- IRS2 (insulin receptor substrate 2): involved in, IBA; IEA
- GIGYF2 (GRB10 interacting GYF protein 2): involved in, IBA; IEA
- IRS3 (insulin receptor substrate 3): involved in, IBA
- GIGYF1 (GRB10 interacting GYF protein 1): involved in, IBA
- IRS4 (insulin receptor substrate 4): involved in, IBA
- IRS1 (insulin receptor substrate 1): involved in, IBA; IEA
- IGF1 (insulin like growth factor 1): involved in, ISS

Genes annotated directly: involved in, IEA (7):
- MAPK3 (mitogen-activated protein kinase 3)
- SHC1 (SHC adaptor protein 1)
- MAP2K5 (mitogen-activated protein kinase kinase 5)
- RAF1 (Raf-1 proto-oncogene, serine/threonine kinase)
- PIK3R1 (phosphoinositide-3-kinase regulatory subunit 1)
- IGF1R (insulin like growth factor 1 receptor)
- MAP2K1 (mitogen-activated protein kinase kinase 1)

Identifier: GO:0048009
Synonyms: IGF receptor signaling pathway; IGF receptor signalling pathway
Parent terms: is a cell surface receptor protein tyrosine kinase signaling pathway
